hydrolase activity, hydrolyzing O-glycosyl compounds
Candida dubliniensis CD36, Gene Ontology annotations

Catalysis of the hydrolysis of any O-glycosyl bond.

Identifier: GO:0004553
Synonyms: O-glucosyl hydrolase activity
Parent terms: is a hydrolase activity, acting on glycosyl bonds
Child terms with annotated genes: mannosidase activity (3); glucosidase activity (4); trehalase activity (1); hexosaminidase activity (1); beta-glucanase activity (2)
Aspect: molecular function
Evidence codes: IEA electronic annotation

Genes annotated directly: enables, IEA (25):
- BGL2 (glucan 1,3-beta-glucosidase)
- BGL22 (Bgl22p)
- CD36_13040 (17-beta-hydroxysteroid dehydrogenase-like protein)
- CD36_27860 (uncharacterized protein)
- CD36_41210 (uncharacterized protein)
- CD36_46620 (uncharacterized protein)
- CD36_54960 (hydrolase)
- CHT1 (Cht1p)
- CHT2 (GPI-linked chitinase CHT2)
- CHT3 (Cht3p)
- CHT4 (putative chitinase)
- CRH11 (transglycosylase)
- CRH12 (Crh12p)
- EXG2 (glucan exo-1,3-beta-glucosidase)
- GCA1 (Gca1p)
- GCA2 (Gca2p)
- GLC3 (1,4-alpha-glucan branching enzyme)
- HEX1 (Hex1p)
- MP65 (putative family 17 glucosidase)
- NGS1 (Ngs1p)
- ROT2 (glucan 1,3-alpha-glucosidase ROT2)
- SCW11 (putative glucan endo-1,3-beta-D-glucosidase)
- SCW4 (Scw4p)
- UTR2 (Utr2p)
- XOG1 (glucan 1,3-beta-glucosidase)

Further genes annotated to more specific terms (8):
ACF2, AMS1, CD36_16220, CD36_83380, DFG5, ENG1, MAL2, NTH1
